PD231611
Homo sapiens, Probes & Drugs

Targets (7):
- SKA: biochemical pActivity 5.19
- RORC (RAR related orphan receptor C): biochemical pActivity 6.65
- NPSR1 (neuropeptide S receptor 1): biochemical pActivity 5.3
- HSP90AA1 (heat shock protein 90 alpha family class A member 1): biochemical pActivity 5.8
- PF3D7_1443900: biochemical pActivity 5.89
- MAPT (microtubule associated protein tau): biochemical pActivity 4.47
- KDM4E (lysine demethylase 4E): biochemical pActivity 4.55
